# PMC3607113-jmedgenet-2012-101270-s2.pdf-27-TTN TTN

Organism: Homo sapiens
Source: Enrichr library Rummagene kinases
Set type: gene sets mined from supplementary tables of open-access papers
Resource: https://rummagene.com/

Genes (16):
- ANK2 (ankyrin 2)
- CSRP3 (cysteine and glycine rich protein 3)
- DSC2 (desmocollin 2)
- DSG2 (desmoglein 2)
- DSP (desmoplakin)
- JUP (junction plakoglobin)
- MYBPC3 (myosin binding protein C3)
- MYH6 (myosin heavy chain 6)
- MYH7 (myosin heavy chain 7)
- MYL3 (myosin light chain 3)
- PKP4 (plakophilin 4)
- PLN (phospholamban)
- RBM20 (RNA binding motif protein 20)
- TNNT2 (troponin T2, cardiac type)
- TTN (titin)
- VCL (vinculin)

Study: PMC3607113
